# PL45

Organism: Homo sapiens
Source: Harmonizome dataset CCLE Cell Line Gene Expression Profiles
Set type: cell line
Association: gene-cell line associations by differential expression of gene across cell lines
Measurement: gene expression by microarray

disease: ductal adenocarcinoma; same patient as Panc 10.05 cells (Cell Line Ontology, CLO_0008454)

High expression (113):
- HS3ST1 (heparan sulfate-glucosamine 3-sulfotransferase 1)
- LIPA (lipase A, lysosomal acid type)
- CYSRT1 (cysteine rich tail 1)
- TMUB2 (transmembrane and ubiquitin like domain containing 2)
- PSORS1C2 (psoriasis susceptibility 1 candidate 2)
- SPOP (speckle type BTB/POZ protein)
- IFIT2 (interferon induced protein with tetratricopeptide repeats 2)
- CST6 (cystatin E/M)
- SAV1 (salvador family WW domain containing protein 1)
- PIGW (phosphatidylinositol glycan anchor biosynthesis class W)
- SCGB1C1 (secretoglobin family 1C member 1)
- NPBWR2 (neuropeptides B and W receptor 2)
- RFPL2 (ret finger protein like 2)
- TAF5L (TATA-box binding protein associated factor 5 like)
- LOC285889 (uncharacterized LOC285889)
- FKBP1A (FKBP prolyl isomerase 1A)
- SP2 (Sp2 transcription factor)
- DPY19L2P3 (DPY19L2 pseudogene 3)
- AGFG2 (ArfGAP with FG repeats 2)
- PDK2 (pyruvate dehydrogenase kinase 2)
- LRRC61 (leucine rich repeat containing 61)
- UCA1 (urothelial cancer associated 1)
- TRIM14 (tripartite motif containing 14)
- MRPL27 (mitochondrial ribosomal protein L27)
- PHB1 (prohibitin 1)
- LRRC57 (leucine rich repeat containing 57)
- XPA (XPA, DNA damage recognition and repair factor)
- PHF19 (PHD finger protein 19)
- LRRC59 (leucine rich repeat containing 59)
- DHDH (dihydrodiol dehydrogenase)
- KRTAP3-2 (keratin associated protein 3-2)
- CCDC43 (coiled-coil domain containing 43)
- RASA1 (RAS p21 protein activator 1)
- DUSP14 (dual specificity phosphatase 14)
- MLX (MAX dimerization protein MLX)
- IAPP (islet amyloid polypeptide)
- ORMDL2 (ORMDL sphingolipid biosynthesis regulator 2)
- LINC00458 (long independently transcribed non-coding RNA 458)
- WFDC2 (WAP four-disulfide core domain 2)
- IFNB1 (interferon beta 1)
- IFI35 (interferon induced protein 35)
- TNFSF15 (TNF superfamily member 15)
- IFIT1 (interferon induced protein with tetratricopeptide repeats 1)
- ABCC12 (ATP binding cassette subfamily C member 12)
- C19orf18 (chromosome 19 open reading frame 18)
- PSMB3 (proteasome 20S subunit beta 3)
- SLC25A24 (solute carrier family 25 member 24)
- EIPR1 (EARP complex and GARP complex interacting protein 1)
- RPE (ribulose-5-phosphate-3-epimerase)
- ARHGAP23 (Rho GTPase activating protein 23)
- HOXB7 (homeobox B7)
- OASL (2'-5'-oligoadenylate synthetase like)
- NANOS1 (nanos C2HC-type zinc finger 1)
- IFIT3 (interferon induced protein with tetratricopeptide repeats 3)
- EPHX3 (epoxide hydrolase 3)
- CMPK2 (cytidine/uridine monophosphate kinase 2)
- CDC14B (cell division cycle 14B)
- PRRG1 (proline rich and Gla domain 1)
- MRGPRX2 (MAS related GPR family member X2)
- SNTN (sentan, cilia apical structure protein)
- TMEM18 (transmembrane protein 18)
- MYH16 (myosin heavy chain 16)
- ADRB2 (adrenoceptor beta 2)
- MTAP (methylthioadenosine phosphorylase)
- LOC286059
- SMIM7 (small integral membrane protein 7)
- DHX58 (DExH-box helicase 58)
- MYO19 (myosin XIX)
- SLC35B1 (solute carrier family 35 member B1)
- CCDC152 (coiled-coil domain containing 152)
- POLM (DNA polymerase mu)
- IFIH1 (interferon induced with helicase C domain 1)
- RAB5C (RAB5C, member RAS oncogene family)
- SLC17A5 (solute carrier family 17 member 5)
- ACP1 (acid phosphatase 1)
- COXFA4L3 (cytochrome c oxidase associated subunit FA4L3)
- CSN3 (casein kappa)
- PIP4P1 (phosphatidylinositol-4,5-bisphosphate 4-phosphatase 1)
- PROSER2 (proline and serine rich 2)
- LINC00472 (long independently transcribed non-coding RNA 472)
- ANKRD40 (ankyrin repeat domain 40)
- FNIP1 (folliculin interacting protein 1)
- ALOX12B (arachidonate 12-lipoxygenase, 12R type)
- CDK12 (cyclin dependent kinase 12)
- CIMAP1C (ciliary microtubule associated protein 1C)
- MED1 (mediator complex subunit 1)
- INSIG2 (insulin induced gene 2)
- MYOF (myoferlin)
- ZNF557 (zinc finger protein 557)
- TICAM1 (TIR domain containing adaptor molecule 1)
- ACSF2 (acyl-CoA synthetase family member 2)
- SH3YL1 (SH3 and SYLF domain containing 1)
- GJB3 (gap junction protein beta 3)
- FOXL1 (forkhead box L1)
- PATL1 (PAT1 homolog 1, processing body mRNA decay factor)
- SERPINB6 (serpin family B member 6)
- OBP2B (odorant binding protein 2B)
- EPN3 (epsin 3)
- RBMS2 (RNA binding motif single stranded interacting protein 2)
- ASNSD1 (asparagine synthetase domain containing 1)
- NBR1 (NBR1 autophagy cargo receptor)
- CTNNAL1 (catenin alpha like 1)
- TRIM42 (tripartite motif containing 42)
- ISCA2 (iron-sulfur cluster assembly 2)
- TMEM171 (transmembrane protein 171)
- MELTF (melanotransferrin)
- TRIM29 (tripartite motif containing 29)
- MAP2K1 (mitogen-activated protein kinase kinase 1)
- SMIM15 (small integral membrane protein 15)
- RSAD2 (radical S-adenosyl methionine domain containing 2)
- HEXIM1 (HEXIM P-TEFb complex subunit 1)
- LOC440434
- PTRH2 (peptidyl-tRNA hydrolase 2)

Low expression (96):
- STX8 (syntaxin 8)
- ANKRD54 (ankyrin repeat domain 54)
- OTUD3 (OTU deubiquitinase 3)
- SLC4A7 (solute carrier family 4 member 7)
- PHF8 (PHD finger protein 8)
- AKT1 (AKT serine/threonine kinase 1)
- FAM167A-AS1 (FAM167A antisense RNA 1)
- AWAT1 (acyl-CoA wax alcohol acyltransferase 1)
- KDM2B (lysine demethylase 2B)
- DNAI3 (dynein axonemal intermediate chain 3)
- SYN3 (synapsin III)
- OR8D2 (olfactory receptor family 8 subfamily D member 2)
- COX11 (cytochrome c oxidase copper chaperone COX11)
- CYTL1 (cytokine like 1)
- BLMH (bleomycin hydrolase)
- DVL3 (dishevelled segment polarity protein 3)
- FGR (FGR proto-oncogene, Src family tyrosine kinase)
- OSTC (oligosaccharyltransferase complex non-catalytic subunit)
- USP13 (ubiquitin specific peptidase 13)
- IKBKB (inhibitor of nuclear factor kappa B kinase subunit beta)
- ACADM (acyl-CoA dehydrogenase medium chain)
- LOC100133039
- CABIN1 (calcineurin binding protein 1)
- SESN2 (sestrin 2)
- SH3GL3 (SH3 domain containing GRB2 like 3, endophilin A3)
- TMEM221 (transmembrane protein 221)
- TNRC18 (trinucleotide repeat containing 18)
- B3GAT3 (beta-1,3-glucuronyltransferase 3)
- ZSWIM2 (zinc finger SWIM-type containing 2)
- EVL (Enah/Vasp-like)
- RNF8 (ring finger protein 8)
- ZNF248 (zinc finger protein 248)
- EP300 (EP300 lysine acetyltransferase)
- WDR25 (WD repeat domain 25)
- ARIH2OS (ARIH2 opposite strand lncRNA)
- USP48 (ubiquitin specific peptidase 48)
- PITPNA (phosphatidylinositol transfer protein alpha)
- PDK1 (pyruvate dehydrogenase kinase 1)
- PPP3CB (protein phosphatase 3 catalytic subunit beta)
- CRYZL1 (crystallin zeta like 1)
- USP33 (ubiquitin specific peptidase 33)
- EIF4ENIF1 (eukaryotic translation initiation factor 4E nuclear import factor 1)
- NDUFS5 (NADH:ubiquinone oxidoreductase subunit S5)
- TREX2 (three prime repair exonuclease 2)
- RLBP1 (retinaldehyde binding protein 1)
- EMX2 (empty spiracles homeobox 2)
- SLC1A4 (solute carrier family 1 member 4)
- MARK3 (microtubule affinity regulating kinase 3)
- PRR18 (proline rich 18)
- TOP2B (DNA topoisomerase II beta)
- PDGFRB (platelet derived growth factor receptor beta)
- PCK2 (phosphoenolpyruvate carboxykinase 2, mitochondrial)
- MRPS23 (mitochondrial ribosomal protein S23)
- SH3PXD2B (SH3 and PX domains 2B)
- INPPL1 (inositol polyphosphate phosphatase like 1)
- FAAP20 (FA core complex associated protein 20)
- RAP2A (RAP2A, member of RAS oncogene family)
- TMEM167B (transmembrane protein 167B)
- AQP7 (aquaporin 7)
- ZNF25 (zinc finger protein 25)
- GLUD2 (glutamate dehydrogenase 2)
- P2RX3 (purinergic receptor P2X 3)
- SRPRB (SRP receptor subunit beta)
- TCAIM (T cell activation inhibitor, mitochondrial)
- ZNF18 (zinc finger protein 18)
- BBOF1 (basal body orientation factor 1)
- MIB1 (MIB E3 ubiquitin protein ligase 1)
- CNOT6L (CCR4-NOT transcription complex subunit 6 like)
- SUCNR1 (succinate receptor 1)
- P3H1 (prolyl 3-hydroxylase 1)
- MARCKSL1 (MARCKS like 1)
- KCTD15 (potassium channel tetramerization domain containing 15)
- LSMEM1 (leucine rich single-pass membrane protein 1)
- ADGRA2 (adhesion G protein-coupled receptor A2)
- TIMD4 (T cell immunoglobulin and mucin domain containing 4)
- NNT (nicotinamide nucleotide transhydrogenase)
- AGO3 (argonaute RISC catalytic component 3)
- ABRAXAS1 (abraxas 1, BRCA1 A complex subunit)
- GATD3 (glutamine amidotransferase class 1 domain containing 3)
- DDX53 (DEAD-box helicase 53)
- CDPF1 (cysteine rich DPF motif domain containing 1)
- LOC100129935 (galectin 14 pseudogene)
- XCR1 (X-C motif chemokine receptor 1)
- ZNF518B (zinc finger protein 518B)
- RAB33B (RAB33B, member RAS oncogene family)
- ULBP1 (UL16 binding protein 1)
- PBRM1 (polybromo 1)
- RABEP1 (rabaptin, RAB GTPase binding effector protein 1)
- CLCC1 (chloride channel CLIC like 1)
- BDH2 (3-hydroxybutyrate dehydrogenase 2)
- DNAJC16 (DnaJ heat shock protein family (Hsp40) member C16)
- LINC00294 (long independently transcribed non-coding RNA 294)
- HECTD3 (HECT domain E3 ubiquitin protein ligase 3)
- GNB1 (G protein subunit beta 1)
- EFHC1 (EF-hand domain containing 1)
- TCEAL3 (transcription elongation factor A like 3)
